cellular response to prolactin
Homo sapiens, Gene Ontology annotations

Any process that results in a change in state or activity of a cell (in terms of movement, secretion, enzyme production, gene expression, etc.) as a result of a prolactin stimulus.

Identifier: GO:1990646
Parent terms: is a cellular response to peptide hormone stimulus; is a response to prolactin
Aspect: biological process
Evidence codes: IEA electronic annotation

Genes annotated directly (1):
- FOS (Fos proto-oncogene, AP-1 transcription factor subunit): involved in, IEA
